Set: Vascular endothelial cells in Intestine
Species: Homo sapiens
Database: Enrichr library Descartes Cell Types and Tissue 2021
Set type: marker genes of a cell type
Resource: https://descartes.brotmanbaty.org/bbi/human-gene-expression-during-development/

Genes (47):
- EMCN (endomucin)
- SPTBN5 (spectrin beta, non-erythrocytic 5)
- ESAM (endothelial cell adhesion molecule)
- VSIG2 (V-set and immunoglobulin domain containing 2)
- DLL4 (delta like canonical Notch ligand 4)
- ESM1 (endothelial cell specific molecule 1)
- APLN (apelin)
- BTNL9 (butyrophilin like 9)
- MMRN2 (multimerin 2)
- RP1L1 (RP1 like 1)
- SLCO2A1 (solute carrier organic anion transporter family member 2A1)
- PCDH12 (protocadherin 12)
- INHBB (inhibin subunit beta B)
- TNNT3 (troponin T3, fast skeletal type)
- LHX6 (LIM homeobox 6)
- FABP4 (fatty acid binding protein 4)
- DIPK1B (divergent protein kinase domain 1B)
- FLT1 (fms related receptor tyrosine kinase 1)
- CYYR1 (cysteine and tyrosine rich 1)
- RNU6-456P (RNA, U6 small nuclear 456, pseudogene)
- GJA5 (gap junction protein alpha 5)
- FABP5 (fatty acid binding protein 5)
- NOTCH4 (notch receptor 4)
- SOX17 (SRY-box transcription factor 17)
- PRND (prion like protein doppel)
- COL15A1 (collagen type XV alpha 1 chain)
- CLEC3B (C-type lectin domain family 3 member B)
- HSPG2 (heparan sulfate proteoglycan 2)
- GASK1B (golgi associated kinase 1B)
- TM4SF18 (transmembrane 4 L six family member 18)
- SELP (selectin P)
- MSX1 (msh homeobox 1)
- SOX7 (SRY-box transcription factor 7)
- CLEC14A (C-type lectin domain containing 14A)
- ARHGEF15 (Rho guanine nucleotide exchange factor 15)
- FAM167B (family with sequence similarity 167 member B)
- MADCAM1 (mucosal vascular addressin cell adhesion molecule 1)
- FAM110D (family with sequence similarity 110 member D)
- GPR4 (G protein-coupled receptor 4)
- APLNR (apelin receptor)
- EXOC3L2 (exocyst complex component 3 like 2)
- GPIHBP1 (glycosylphosphatidylinositol anchored high density lipoprotein binding protein 1)
- MEOX1 (mesenchyme homeobox 1)
- MIR4454 (microRNA 4454)
- PLVAP (plasmalemma vesicle associated protein)
- CD320 (CD320 molecule)
- CD34 (CD34 molecule)
